Organism: Homo sapiens
Source: Harmonizome
Protein domains predicted for gene products based on sequence similarity to known domain signatures

Fanconi anaemia protein FANCD2: FANCD2
Guanine deaminase: GDA
Domain of unknown function DUF814: CCDC25, NEMF
Apolipoprotein C-II: APOC2
C3a anaphylatoxin chemotactic receptor: C3AR1
Angiopoietin-4: ANGPT4
Translocator protein: TSPO
43kDa postsynaptic protein: RAPSN
Peptidase M20: ACY1, CNDP1, CNDP2, PM20D1, PM20D2
Neuromedin U receptor: NMUR1, NMUR2
Neuropeptide Y4 receptor: LOC100996758
Kinetochore protein Ndc80: NDC80
Spa2 homology (SHD) of GIT: GIT1, GIT2
Sperm equatorial segment protein 1: SPESP1
TGS: DRG1, DRG2, TARS1, TARS2, TARS3
Domain of unknown function DUF4414: HUWE1
Ribonuclease HII/HIII domain: RNASEH2A
Protein of unknown function DUF4659: CCDC177, CCDC185
GIY-YIG nuclease superfamily: ANKLE1, SLX1A
Arrestin, C-terminal: ARR3, ARRB1, ARRB2, ARRDC2, SAG
Calreticulin: CALR, CALR3
WIF domain: RYK, WIF1
Protamine 2, PRM2: PRM2
Protein of unknown function DUF3441: NEMF
Probable helicase senataxin: SETX
Protein of unknown function DUF3827: KIAA1549, KIAA1549L
Mss4: RABIF
Apolipoprotein C-IV: APOC4
The Golgi pH Regulator: GPHRB
Peptidase M41: AFG3L2, SPG7, YME1L1

Collection: InterPro Predicted Protein Domain Annotations
